Organism: Homo sapiens
Source: Enrichr library BioPlex 2017
Set type: proteins that physically interact with the named protein or belong to its complex
Resource: http://bioplex.hms.harvard.edu/

Genes (11):
SPG7, RSPRY1, HLA-DOA, KLHL36, NDUFB5, SLC67A1, ATP7B, ATP12A, ATP7A, LGR4, DNAJC16

Gene list: ITM2A
